Disease: Atypical Krabbe Disease due to Saposin A Deficiency
Species: Homo sapiens
Database: Rat Genome Database disease ontology annotations
Identifier: DOID:9001061
Synonyms: KRBSAPA; Saposin A Deficiency
Parent terms: is a Krabbe disease
Evidence codes: EXP inferred from experiment; IAGP association of genotype and phenotype

Genes annotated directly (1):
- PSAP (prosaposin): EXP from CTD; IAGP from ClinVar; IAGP from OMIM; 5 more
